Organism: Candida dubliniensis CD36
Source: Gene Ontology annotations
Aspect: biological process
Evidence codes: IEA electronic annotation

Genes annotated directly (3):
- CD36_11750 (Elongator subunit): acts upstream of or within, IEA
- CD36_44920 (Elongator subunit): acts upstream of or within, IEA
- ELP3 (Elongator subunit): acts upstream of or within, IEA

GO term: tRNA wobble base 5-methoxycarbonylmethyl-2-thiouridinylation
The process whereby a wobble base uridine residue in a tRNA is modified to 5-methoxycarbonylmethyl-2-thiouridine.
Identifier: GO:0002926
Synonyms: mcm5 modification; mcm5s2U34 biosynthesis; tRNA wobble base 5-methoxycarbonylmethyl-2-thiouridine biosynthesis
Parent terms: is a tRNA wobble uridine modification
